GO term: amino acid transaminase activity
Species: Arabidopsis thaliana
Database: Gene Ontology annotations
Description: Transfer of an amino group from an amino acid to an acceptor, usually a 2-oxo acid.
Identifier: GO:0140385
Parent terms: is a transaminase activity
Child terms with annotated genes: L-aspartate:2-oxoglutarate transaminase activity (6); branched-chain-amino-acid:2-oxoglutarate transaminase activity (8); L-glutamine:D-fructose-6-phosphate transaminase (isomerizing) activity (1); L-histidinol-phosphate:2-oxoglutarate transaminase activity (2); aromatic-amino-acid:2-oxoglutarate transaminase activity (10); L-methionine:oxo-acid transaminase activity (5); L-aspartate:prephenate transaminase activity (1); L-glutamate:prephenate transaminase activity (1); L-asparagine:oxo-acid transaminase activity (1); L-alanine:oxo-acid transaminase activity (11); L-cysteine:2-oxoglutarate transaminase activity (1); D-alanine:2-oxoglutarate transaminase activity (1); glycine:2-oxoglutarate transaminase activity (2); L-serine:glyoxylate transaminase activity (1); L-lysine:pyruvate alpha-transaminase activity (1); L-tyrosine:pyruvate transaminase activity (1)
Aspect: molecular function
Evidence codes: IEA electronic annotation

Genes annotated directly (1):
- AGT (alanine:glyoxylate aminotransferase): enables, IEA

Further genes annotated to more specific terms (36):
- PYD4 (PYRIMIDINE 4)
- TAR1 (tryptophan aminotransferase related 1)
- SUR1 (Tyrosine transaminase family protein)
- AlaAT1 (alanine aminotransferas)
- NEET (2 iron, 2 sulfur cluster binding protein)
- AT1G50110 (D-aminoacid aminotransferase-like PLP-dependent enzymes superfamily protein)
- AOAT2 (alanine-2-oxoglutarate aminotransferase 2)
- TAR2 (tryptophan aminotransferase related 2)
- GFAT (putative glucosamine-fructose-6-phosphate aminotransferase)
- AAT (aspartate aminotransferase)
- GGT1
- TAT7 (Tyrosine transaminase family protein)
- BCAT4 (branched-chain aminotransferase4)
- BCAT-2 (branched-chain amino acid transaminase 2)
- ASP4 (aspartate aminotransferase 4)
- TAT3 (tyrosine aminotransferase 3)
- ALAAT2 (alanine aminotransferase 2)
- ASP2 (aspartate aminotransferase 2)
- ASP3 (aspartate aminotransferase 3)
- BCAT7 (D-aminoacid aminotransferase-like PLP-dependent enzymes superfamily protein)
- TAA1 (uncharacterized protein)
- AT5G36160 (Tyrosine transaminase family protein)
- HISN6B (HISTIDINE BIOSYNTHESIS 6B)
- AT4G28420 (Tyrosine transaminase family protein)
- HPA1 (histidinol phosphate aminotransferase 1)
- BCAT3 (branched-chain aminotransferase 3)
- ADCL (D-aminoacid aminotransferase-like PLP-dependent enzymes superfamily protein)
- ALD1 (AGD2-like defense response protein 1)
- BCAT-1 (branched-chain amino acid transaminase 1)
- AT4G28410 (Tyrosine transaminase family protein)
- ASP5 (aspartate aminotransferase 5)
- AT1G80360 (Pyridoxal phosphate (PLP)-dependent transferases superfamily protein)
- AGT2 (alanine:glyoxylate aminotransferase 2)
- ASP1 (aspartate aminotransferase 1)
- ATBCAT-5 (branched-chain amino acid aminotransferase 5 / branched-chain amino acid transaminase 5 (BCAT5))
- AGT3 (alanine:glyoxylate aminotransferase 3)
